Organism: Homo sapiens
Source: ChEA3 tissue library, fibroblast
Content: genes co-expressed with the factor in samples of this tissue

Co-expressed genes (300):
TSPY17P, RPS20P23, TPSP2, TTLL8, C20orf173, EIF4EBP2P3, RP11-356C4.6, AC005559.3, AC114812.5, FRG2MP, SPEM2, OR7E10P, C1QTNF8, ZNF280A, BX842568.4, MEMO1P4, RP11-2G1.2, VCY, VCY1B, UBE2V1P4, AC134915.1, HNRNPLP2, RP11-424E7.6, RP11-90K18.1, RP11-15H20.2,
CTC-518B2.8, ZNF75A, RP11-419C19.3, POU5F1P2, YBX2P1, SNX18P14, BANK1, PRR23B, RP11-5N11.1, RNF126P1, SETP5, ADGRF3, RP11-39H3.1, CSAG2, RPS12P15, HS3ST1, FTLP18, MYADML2, GAB4, HNRNPA1P73, RP11-472F14.4, HLFP1, RP11-496I2.7, RP11-433A19.2, OR5H7P,
PRSS44P, RP11-56P9.4, CTAGE14P, RP11-1360M22.2, RP11-810K23.6, RP11-232D9.2, RP11-1348G14.6, C1QL2, KBTBD13, HMGB1P32, RPL17P12, NAP1L1P2, RPL23AP40, POM121L8P, PRR20C, KRT37, SLC22A8, CEACAM18, RP11-61D1.3, CA15P2, CICP3, DSCR4, PAQR5, FAM90A13, SCRT2,
USP17L10, FAM90A14, FAM90A5, OR4V1P, RP11-813N20.2, OR4G1P, RP11-554D14.1, RP11-646J21.7, AC000362.1, OR1R1, RNASE9, ANKRD26P2, MS4A8, FAM90A24, AP001425.14, ZNRF2P3, RP11-91K8.4, TRIM49D2, ALG1L1P, AC006022.4, SALL4P2, CLDN17, RP1-300I2.2, CH507-236L23.4, RP11-342M3.2,
OR2M4, OR4D7P, PABPC1L2B, OR2M5, CYP11B2, KRTAP4-6, RP11-126O22.4, IGHV3-57, EXOGP1, AC079776.6, OR4C14P, CCDC166, RP11-589F4.2, RP11-402P6.15, GLYATL3, CCDC63, IGHEP1, HIGD1AP6, SSU72L2, CTD-2564P9.3, DUX4L20, DUX4L22, DUX4L23, DUX4L24, IGKV1-37,
VN1R9P, IFNWP18, AC016907.2, OR4A18P, RP11-266I3.9, IL22RA2, AC016908.1, OR13C8, OR4D11, GSTA7P, MTND4P34, AC062016.3, OR5L2, RP11-127H13.1, OR6C74, C7orf33, OR7E8P, RP11-983G14.2, OR6B2, FAM90A6P, CLDN25, MTCYBP20, IGHV3-42, AC016708.2, TSPY10,
KRTAP12-2, SLC38A8, RP11-810K23.10, AGGF1P4, OR4C9P, RP11-638L3.2, RP3-492P14.2, BECN1P2, AC012075.1, TARS2P1, OR4A46P, OR10T2, CTD-2343P13.1, CT45A2, CRYAA, AC007115.3, PRSS58, GUCA2B, OR11H4, RAC1P8, OR52E6, AC092646.1, MAGEA7P, IGHV1OR15-3, RP11-60C6.3,
MGAT2P2, FNDC3CP, UGT2B25P, RP11-983G14.5, WBP1LP1, ANHX, KRTAP10-5, USP17L18, RP13-977E11.1, OR52M2P, OR4A43P, RP11-500M10.1, RP11-59E19.3, GTF2IP3, GHC-602D8.2, VN1R96P, RP11-775A1.2, RP4-555N2.4, RP1-272E8.2, ZNF285CP, OR1X5P, RBMY1J, OR7E25P, RP11-68L18.2, DUX4L25,
MTND2P11, GCSHP1, TRIM43CP, SPATA31D2P, SLITRK2, CSHL1, NXNP1, CBLN4, OR5M8, RP11-368M16.10, NIPA2P1, MAGEB16, TNP2, THAP12P5, NKX6-3, OR4K1, EIF2AP4, MYO5BP2, TUBBP11, OR9A1P, DUX4L16, DUX4L35, LRIT2, CCDC187, CTC-327F10.1,
RP11-81M19.1, HM190170.1, MROH2A, RP11-659P15.2, UGT2A3, CICP18, SPPL2C, STATH, FOXD4L4, OR11H5P, OR7E89P, RP11-321E2.8, TPTE2P2, PRR20A, PRR20B, PRR20D, PRR20E, RP11-216F5.1, RP11-536C10.20, VN1R5, MRGPRX4, PGBP, RP11-382F24.1, CTC-344H19.6, MTND5P34,
OR1G1, BSNDP4, FGF3, NENFP3, SCGB1D1, TUBA3C, RP13-359K18.1, RP11-643A5.1, RP11-463J7.1, RP11-314A15.2, SERPINA4, RP11-758H6.1, REXO1L12P, IGHV1OR15-9, KCNK4, RP11-774G5.1, OR9L1P, AF003529.2, RP11-123G9.1, RP11-265D19.8, MTCYBP8, RP11-107P7.2, OR5AQ1P, OR10AD1, RP11-550A9.1,
LRFN2, RP11-377H23.1, PVALEF, SIGLEC28P, AC103564.6, CDK2AP2P3, AC073135.8, CICP6, RP11-1109M24.15, RP4-738P15.4, TSPY3, RP11-323K10.1, NMNAT1P2, IGHV3OR16-16, VN1R35P, VN1R66P, RP11-167P22.5, IFNNP, CTC-394G3.2, RP5-1025A1.2, DEFB106A, TRPC7, B4GALNT2P1, RP11-294C11.1, RP11-366N18.2

Transcription factor: ASCL3 (achaete-scute family bHLH transcription factor 3)
